Organism: Caenorhabditis elegans
Source: WormEnrichr library Coexpression Predicted GO Molecular Function 2018
Set type: genes predicted for the term from their co-expression with genes already linked to it

Genes (76):
- ani-1 (Anillin-like protein 1)
- ani-2 (Anillin-like protein 2)
- apc-1 (Anaphase-promoting complex subunit 1)
- ari-1.4 (Ariadne domain-containing protein;RBR-type E3 ubiquitin transferase)
- athp-2 (Bromodomain adjacent to zinc finger domain protein 1A)
- bmk-1 (Kinesin-like protein)
- cdk-11.1 (Cyclin-dependent kinase 11.1)
- cep-1 (Transcription factor cep-1)
- chs-1 (Chitin synthase chs-1)
- cku-70 (Ku domain-containing protein)
- clk-2 (Telomere length regulation protein clk-2)
- cyk-4 (Rac GTPase-activating protein 1)
- dcr-1 (Death-promoting deoxyribonuclease)
- dna-2 (DNA replication ATP-dependent helicase/nuclease DNA2)
- dog-1 (Helicase ATP-binding domain-containing protein)
- drsh-1 (Ribonuclease 3)
- dscc-1 (Sister chromatid cohesion protein DCC1)
- eri-1 (3'-5' exonuclease eri-1)
- exo-1 (Exonuclease 1)
- F52C6.3 (Ubiquitin-like domain-containing protein)
- F56D2.2 (RBR-type E3 ubiquitin transferase)
- fan-1 (Fanconi-associated nuclease;Fanconi-associated nuclease 1 homolog)
- fcd-2 (FANCD2)
- gld-3 (Defective in germ line development protein 3)
- glh-2 (ATP-dependent RNA helicase glh-2)
- glh-3 (ATP-dependent RNA helicase glh-3)
- glp-1 (glp-1/Notch intracellular domain)
- hda-6 (Histone deacetylase 6;UBP-type domain-containing protein;histone deacetylase)
- him-1 (Structural maintenance of chromosomes protein 1)
- hira-1 (Protein HIRA;Protein HIRA-like C-terminal domain-containing protein)
- icp-1 (Inner centromere protein ARK-binding domain-containing protein)
- ima-1 (Importin subunit alpha-1)
- K12D12.5 (RNase H domain-containing protein)
- klp-19 (Kinesin-like protein klp-19)
- lex-1 (Tat-binding homolog 7)
- lin-35 (Retinoblastoma-like protein homolog lin-35)
- lin-54 (CRC domain-containing protein;Protein lin-54)
- mcm-10 (Protein MCM10 homolog)
- mes-4 (Histone-lysine N-methyltransferase mes-4)
- met-2 (Histone-lysine N-methyltransferase met-2)
- mre-11 (Double-strand break repair protein mre-11)
- msh-2 (DNA mismatch repair proteins mutS family domain-containing protein)
- msh-5 (MutS protein homolog 5)
- msh-6 (DNA mismatch repair protein)
- mtr-4 (mRNA transport homolog 4)
- mut-7 (Exonuclease mut-7)
- nmy-2 (Myosin-11)
- npp-10 (Nuclear pore complex protein Nup98)
- npp-14 (Nuclear pore complex protein 14)
- npp-16 (Nuclear pore complex protein npp-16)
- orc-1 (Origin recognition complex subunit 1)
- pash-1 (DRBM domain-containing protein)
- pig-1 (Maternal embryonic leucine zipper kinase)
- plk-1 (Serine/threonine-protein kinase plk-1)
- pold-1 (DNA polymerase delta catalytic subunit)
- pole-1 (DNA polymerase epsilon catalytic subunit)
- rad-50 (DNA repair protein rad-50;Zinc-hook domain-containing protein)
- rcor-1 (REST corepressor rcor-1)
- rga-3 (Rho-GAP domain-containing protein)
- rrf-3 (RNA-directed RNA polymerase)
- rtel-1 (Regulator of telomere elongation helicase 1 homolog)
- scc-1 (Sister chromatid cohesion protein 1)
- sep-1 (Separin homolog sep-1)
- sin-3 (Paired amphipathic helix protein sin-3)
- slx-1 (Structure-specific endonuclease subunit SLX1 homolog)
- smgl-2 (ATP-dependent RNA helicase DHX34)
- spd-2 (Spindle-defective protein 2)
- such-1 (Suppressor of spindle checkpoint defect 1)
- tbcd-1 (Tubulin-specific chaperone D)
- tim-1 (Protein timeless homolog)
- wago-1 (Argonaute protein wago-1)
- wee-1.3 (Membrane-associated tyrosine- and threonine-specific cdc2-inhibitory kinase wee-1.3)
- wrn-1 (ATP-dependent helicase wrn-1)
- ythc-2 (putative ATP-dependent RNA helicase spindle-E)
- zen-4 (Kinesin-like protein)
- zyg-9 (Zygote defective protein 9)

Gene set: DNA-directed DNA polymerase activity (GO:0003887)
